GO term: 1-acylglycerol-3-phosphate O-acyltransferase activity
Species: Arabidopsis thaliana
Database: Gene Ontology annotations
Description: Catalysis of the reaction: acyl-CoA + 1-acyl-sn-glycerol-3-phosphate = CoA + 1,2-diacyl-sn-glycerol-3-phosphate.
Identifier: GO:0003841
Synonyms: 1-acyl-sn-glycerol-3-phosphate acyltransferase activity; lysophosphatidate acyltransferase activity
Parent terms: is a acylglycerol O-acyltransferase activity; is a lysophosphatidic acid acyltransferase activity
Aspect: molecular function
Evidence codes: EXP inferred from experiment; IBA biological aspect of ancestor; IDA direct assay; IEA electronic annotation

Genes annotated directly (7):
- AT1G80950 (Phospholipid/glycerol acyltransferase family protein): enables, EXP PMID:19445718; IEA
- AT4G24160 (alpha/beta-Hydrolases superfamily protein): enables, IEA
- ATS2 (Phospholipid/glycerol acyltransferase family protein): enables, IDA PMID:14976237; IEA; IBA
- LPAT2 (lysophosphatidyl acyltransferase 2): enables, IDA PMID:15772283; IEA; IBA
- LPAT3 (lysophosphatidyl acyltransferase 3): enables, IDA PMID:15772283; IEA; IBA
- LPAT4 (lysophosphatidyl acyltransferase 4): enables, IEA
- LPAT5 (lysophosphatidyl acyltransferase 5): enables, IEA
